Organism: Rattus norvegicus
Source: Gene Ontology annotations
Aspect: biological process
Evidence codes: IBA biological aspect of ancestor; IDA direct assay; IEA electronic annotation; IMP mutant phenotype; ISO sequence orthology; ISS sequence or structural similarity

Genes annotated directly (9):
- Slc6a4 (solute carrier family 6 member 4): acts upstream of or within, ISO | involved in, IDA PMID:10716733; IDA PMID:12220705; IDA PMID:14642278; IDA PMID:15627510; 4 more
- Slc18b1 (solute carrier family 18 member B1): involved in, ISS; IEA; ISO
- Slc22a1 (solute carrier family 22 member 1): involved in, IDA PMID:9776363; IEA; ISO
- Slc29a4 (solute carrier family 29 member 4): involved in, IEA; ISO
- Slc18a2 (solute carrier family 18 member A2): involved in, IMP PMID:1438304; IMP PMID:20007701; IDA PMID:25355561; IDA PMID:8125935; 2 more
- Slc22a3 (solute carrier family 22 member 3): involved in, ISO
- Slc18a1 (solute carrier family 18 member A1): involved in, IDA PMID:19008227; IDA PMID:8125935; IEA; ISO
- Slc18a3 (solute carrier family 18 member A3): involved in, ISO
- Slc22a2 (solute carrier family 22 member 2): involved in, ISO

GO term: serotonin uptake
The directed movement of serotonin into a cell, typically presynaptic neurons or glial cells. Serotonin (5-hydroxytryptamine) is a monoamine neurotransmitter occurring in the peripheral and central nervous systems.
Identifier: GO:0051610
Synonyms: 5-HT uptake; 5-hydroxytryptamine uptake; 5HT uptake; serotonin import
Parent terms: is a organic hydroxy compound transport; is a nitrogen compound transport; is a neurotransmitter reuptake
